Organism: Homo sapiens
Source: MSigDB 2026.2.Hs, GO molecular function

Members (6):
ENTPD1 ENTPD2 ENTPD3 ENTPD4 ENTPD5 ENTPD6

Gene set: GOMF_CDP_PHOSPHATASE_ACTIVITY
CDP phosphatase activity
Exact source: GO:0036384
